high incidence male progeny
Caenorhabditis elegans, WormBase phenotype annotations

Higher numbers of male progeny occur in the population compared to control populations. In C. elegans, the high incidence of males phenotype in a self-fertilizing hermaphrodite population is a result of an increase in X chromosome nondisjunction.

Identifier: WBPhenotype:0001175
Parent terms: is a X chromosome nondisjunction

Genes whose perturbation gives this phenotype (181):
- wbp-11: (RNAi) WBPaper00005486
- him-19: (allele) WBPaper00035595; (allele) WB:WBVar00252202
- piga-1: (RNAi) WBPaper00005599
- dsb-1: (allele) WBPaper00044131
- klp-18: (RNAi) WBPaper00005654; (RNAi) WBPaper00005486
- zim-3: (allele) WB:WBVar00251205
- ogr-2: (RNAi) WBPaper00005486
- moc-3: (allele) WB:WBVar00252350
- K04C2.t3 (tRNA-Lys): (RNAi) WBPaper00006342
- capg-1: (allele) WBPaper00059616
- eri-5: (allele) WBPaper00027057
- C05C10.5: (RNAi) WBPaper00005599
- skr-1: (allele) WBPaper00048917
- K02B12.t1: (RNAi) WBPaper00004402; (RNAi) WBPaper00005599; (RNAi) WBPaper00004509
- zim-1: (allele) WB:WBVar00250777
- duo-1: (RNAi) WBPaper00029258
- clec-64: (RNAi) WBPaper00005654
- htp-3: (RNAi) WBPaper00005599; (RNAi) WBPaper00036429
- him-4: (allele) WBPaper00000179
- coh-3: (allele) WBPaper00048917; (RNAi) WBPaper00005486
- rec-8: (RNAi) WBPaper00004722
- W09H1.9: (allele) WB:WBVar00250622
- mob-4: (RNAi) WBPaper00005486
- fbxa-108: (RNAi) WBPaper00005486
- mel-26: (allele) WBPaper00033119
- cids-1: (allele) WB:WBVar00251560
- mrg-1: (RNAi) WBPaper00040569
- sld-2: (RNAi) WBPaper00029258
- hus-1 (Checkpoint protein): (allele) WBPaper00005597
- xpf-1 (DNA repair endonuclease XPF): (allele) WBPaper00000565
- F46A9.15: (allele) WBPaper00048917
- tac-1: (RNAi) WBPaper00006342
- dcr-1: (allele) WBPaper00035199; (RNAi) WBPaper00005486
- mre-11: (RNAi) WBPaper00004596
- htp-2: (allele) WB:WBVar00251412
- him-1: (allele) WBPaper00000565
- cec-5: (RNAi) WBPaper00005599
- him-6: (allele) WBPaper00000179; (allele) WBPaper00000565
- eri-3: (allele) WBPaper00027057; (allele) WBPaper00035199
- mbk-2: (RNAi) WBPaper00005486
- gsp-2: (RNAi) WBPaper00029258
- C34B2.4: (RNAi) WBPaper00004402
- syp-3: (RNAi) WBPaper00005486
- T07G12.21: (allele) WB:WBVar00250777
- viln-1: (RNAi) WBPaper00004402
- gcna-1: (RNAi) WBPaper00005486
- gpr-2: (RNAi) WBPaper00005599; (RNAi) WBPaper00036429
- F25G6.9: (RNAi) WBPaper00005486
- prp-8: (allele) WBPaper00032287
- hcp-2: (RNAi) WBPaper00004326
- top-1: (RNAi) WBPaper00004402
- nhr-2: (RNAi) WBPaper00004402
- htp-1 (HORMA domain-containing protein): (RNAi) WBPaper00005599
- sao-1: (allele) WBPaper00040544
- scc-1: (RNAi) WBPaper00004722
- chk-2: (RNAi) WBPaper00004454; (RNAi) WBPaper00004525
- klp-3: (RNAi) WBPaper00002848
- him-11: (allele) WB:WBVar00089418
- him-5 (High Incidence of Males (increased X chromosome loss)): (allele) WBPaper00000179; (allele) WBPaper00000565; (allele) WBPaper00049555; 1 more
- hmg-20: (RNAi) WBPaper00005599
- him-13: (allele) WB:WBVar00144272
- syp-2: (RNAi) WBPaper00005599; (RNAi) WBPaper00005486
- srgp-1: (RNAi) WBPaper00005486
- pept-3: (RNAi) WBPaper00004402
- syp-1: (RNAi) WBPaper00005599; (RNAi) WBPaper00005486
- such-1: (allele) WBPaper00029006
- C37F5.2: (allele) WB:WBVar00089404
- skr-12: (RNAi) WBPaper00005599
- C30G12.6: (allele) WBPaper00048917; (RNAi) WBPaper00005486
- mut-7 (Exonuclease mut-7): (allele) WBPaper00003711
- cra-1: (RNAi) WBPaper00046534
- dpy-28: (allele) WBPaper00059616; (allele) WB:WBVar00275284
- rad-51 (DNA repair protein RAD51 homolog): (RNAi) WBPaper00006342
- F56F4.t1: (RNAi) WBPaper00004402
- zhp-4: (allele) WBPaper00053811
- zhp-3: (allele) WBPaper00032296; (allele) WBPaper00053811; (RNAi) WBPaper00004402; 2 more
- deb-1: (RNAi) WBPaper00056700
- ctf-4 (WDHD1/CFT4 second beta-propeller domain-containing protein): (RNAi) WBPaper00005599
- T07G12.20: (allele) WB:WBVar00249611; (allele) WB:WBVar00250777
- arp-6: (RNAi) WBPaper00005486
- brc-1: (allele) WBPaper00048917; (RNAi) WBPaper00006342
- F56C9.12: (RNAi) WBPaper00029258
- icd-2: (RNAi) WBPaper00004402
- ZK177.14: (allele) WBPaper00029006
- bud-13: (RNAi) WBPaper00005486
- Y66D12A.16: (allele) WBPaper00029006
- unc-86: (allele) WBPaper00000179
- plk-2: (allele) WB:WBVar00250388
- arx-5: (RNAi) WBPaper00029258
- zhp-2: (allele) WBPaper00053811
- fbf-2: (RNAi) WBPaper00029258
- spig-18: (RNAi) WBPaper00005486
- fzy-1: (allele) WBPaper00029006
- linc-30: (RNAi) WBPaper00004326
- hil-5 (Histone H1.5): (RNAi) WBPaper00005486
- emb-30 (Abnormal embryogenesis protein 30): (allele) WBPaper00029006
- mei-1: (allele) WBPaper00033119; (RNAi) WBPaper00004509
- smk-1: (allele) WBPaper00048917; (RNAi) WBPaper00024497
- coh-1 (Rad21/Rec8-like protein C-terminal eukaryotic domain-containing protein;Rad21_Rec8 domain-containing protein): (RNAi) WBPaper00004722
- mdf-2: (RNAi) WBPaper00003830
- dhc-1: (allele) WBPaper00046100
- rpa-2: (RNAi) WBPaper00005486
- parg-1: (RNAi) WBPaper00005486
- npp-18: (RNAi) WBPaper00005599
- F13D12.5: (RNAi) WBPaper00005486
- rsa-1: (allele) WB:WBVar00317560; (RNAi) WBPaper00005486
- sws-1: (allele) WBPaper00049287
- smc-3: (allele) WBPaper00040249
- F33H2.6: (RNAi) WBPaper00004402
- set-2: (RNAi) WBPaper00005486
- hrpk-1: (RNAi) WBPaper00005486
- eri-1: (allele) WBPaper00035199
- unc-71: (RNAi) WBPaper00005486
- her-1 (Protein her-1): (allele) WBPaper00048917
- ula-1: (RNAi) WBPaper00029258
- rrf-3: (allele) WBPaper00035199
- mei-2: (allele) WB:WBVar00054487
- skr-13: (RNAi) WBPaper00005599
- cki-2: (allele) WB:WBVar00252165
- W09G3.7: (RNAi) WBPaper00005654
- T24F1.10: (allele) WBPaper00036348
- atl-1: (RNAi) WBPaper00004326
- him-10: (allele) WBPaper00000565
- gtsf-1: (allele) WBPaper00054528
- rde-3: (allele) WBPaper00003711
- klp-7: (RNAi) WBPaper00005654
- him-14 (MutS protein homolog him-14): (allele) WBPaper00003779; (allele) WB:WBVar00088021; (RNAi) WBPaper00040438
- chkr-2: (RNAi) WBPaper00004454; (RNAi) WBPaper00004525
- cids-2: (allele) WB:WBVar00251632
- htz-1: (RNAi) WBPaper00029258
- thoc-2: (RNAi) WBPaper00005486
- him-7: (allele) WBPaper00000565
- rfs-1: (allele) WBPaper00031859; (RNAi) WBPaper00031859
- W09H1.4: (allele) WB:WBVar00250622
- skr-2: (allele) WBPaper00048917; (RNAi) WBPaper00005486
- him-2: (allele) WBPaper00000565
- H31G24.3: (RNAi) WBPaper00005486
- gldr-2 (PAP-associated domain-containing protein): (RNAi) WBPaper00004402
- nos-2: (allele) WBPaper00003779
- him-17: (RNAi) WBPaper00005486
- cep-1: (allele) WBPaper00048917; (allele) WBPaper00049555; (RNAi) WBPaper00004919
- him-8: (allele) WBPaper00001077; (allele) WBPaper00026986; (allele) WB:WBVar00089122; 1 more
- old-2: (allele) WB:WBVar00249977
- lex-1: (RNAi) WBPaper00005486
- mrt-2: (allele) WBPaper00003886; (RNAi) WBPaper00006000
- lab-1 (Long arms of the bivalent protein 1): (allele) WBPaper00032269
- xnd-1: (allele) WBPaper00037683; (RNAi) WBPaper00005486; (RNAi) WBPaper00037683
- smc-5: (RNAi) WBPaper00005486
- zim-2: (allele) WB:WBVar00249611
- Y53C12B.1: (RNAi) WBPaper00005486
- lipl-5: (RNAi) WBPaper00005654
- prp-38: (RNAi) WBPaper00005486
- gpr-1 (G-protein regulator 1): (RNAi) WBPaper00005599; (RNAi) WBPaper00036429
- mut-3: (allele) WB:WBVar00241364
- ess-2: (RNAi) WBPaper00005486
- brd-1 (BRCA1-associated RING domain protein 1): (RNAi) WBPaper00006342
- sep-1: (RNAi) WBPaper00005654
- C34F6.1: (RNAi) WBPaper00005654
- hpo-9: (RNAi) WBPaper00005486
- mesp-1: (RNAi) WBPaper00005599
- raga-1: (allele) WBPaper00036348
- lips-9: (RNAi) WBPaper00005654
- sgo-1: (RNAi) WBPaper00005486
- lin-1: (allele) WB:WBVar00089404
- dpy-26: (allele) WBPaper00000666
- egl-50: (allele) WB:WBVar00089951
- zhp-1: (allele) WBPaper00053811
- Y43E12A.3: (RNAi) WBPaper00005486
- klp-16: (RNAi) WBPaper00004402; (RNAi) WBPaper00005599; (RNAi) WBPaper00029258; 1 more
- C17G10.1: (RNAi) WBPaper00005486
- rde-2: (allele) WBPaper00003711
- him-3: (allele) WBPaper00000179; (allele) WBPaper00000565; (RNAi) WBPaper00005599; 2 more
- rad-50: (RNAi) WBPaper00005486
- vig-1: (allele) WBPaper00055786
- mdf-1: (RNAi) WBPaper00003830
- ife-2: (RNAi) WBPaper00036364
- fkb-7: (RNAi) WBPaper00004402
- emb-26: (allele) WB:WBVar00145380
- klp-15: (RNAi) WBPaper00004402
- ppfr-1: (allele) WBPaper00032438
- mina-1: (RNAi) WBPaper00004402
